HES5 (hes family bHLH transcription factor 5)
Homo sapiens, ChEA3 tissue library, fibroblast

Content: genes co-expressed with the factor in samples of this tissue

Co-expressed genes (300):
SELE, IGLV3-21, C2CD4B, IGLV1-47, USP17L21, USP17L16P, FDCSP, PMEL, USP17L17, USP17L20, RP11-275A14.1, USP17L19, PCSK5, RP11-498E11.2, ELOCP17, IGLC3, EFNA1, CH17-60O17.5, CCL21, USP17L14P, RIPK4, SOX18, IGLV2-5, MMRN1, MOB3B,
CRTAC1, OS9, TFF3, EQTN, HLA-DRA, OFD1P11Y, DAZ1, JUND, IGLJ3, TYR, USP17L9P, LINGO2, IGKV1-33, ARC, NFKBIA, AGAP2, IGLL5, MLANA, HLA-DRB1, JUNB, OR4D5, C9orf72, HLA-DRB3, CCL23, CYP27B1,
IGHV3-48, PIM3, USP17L10, CDK4, PLAA, OFD1P5Y, USP17L2, RP11-48L13.1, CAAP1, IGHV1-69-2, MITF, MIA, TSFM, USP17L24, USP17L25, USP17L26, CITED1, SH3TC1, EN2, XKRYP3, IFT74, PLVAP, TSPAN31, HSPA1A, ZFP36,
CDRT15P5, OR8K2P, MFSD12, OFD1P10Y, ACKR1, IGHV3-33, CYP27A1, ROPN1B, DEFB116, METTL1, USP17L13, ST6GALNAC2, MBP, SPTSSA, SPP1, DEFB131A, CXCL2, ONECUT1, SELP, GADD45B, RP11-55C6.1, HNF4GP1, CCL14, CD74, TRBV2,
GARIN3P1, DNAJA4, IGKV3-15, HSPA6, PPP1R15A, RAMP2, IGHV4-39, AP000648.6, NR4A1, BX072566.1, CTA-326K9.1, RP11-1396O13.13, RP11-536C10.2, PLP1, PAX3, VN1R10P, ME2P1, IGHG1, RP11-726G1.1, IGHV3-73, OFD1P13Y, DNAJB1, CDH19, ST8SIA6, HES1,
IER2, RPL38P1, RP11-231I13.2, RP11-557C9.1, GAPDHS, B4GALNT1, DEFB127, OR10J4, RP11-301G19.2, DAZ2, SIRPD, RP11-294C11.2, TNFRSF14, CABLES1, VN1R76P, MROH2B, RP11-453N3.1, IGHGP, RP11-618I10.3, OFD1P9Y, RP11-62L10.1, ST3GAL4, APOD, NRARP, IGKJ4,
NR4A2, IGKC, OR4A12P, BOP1, CDY22P, WHRN, PGBD4P2, OR4D9, IGKJ3, DEFB126, IGHG2, PYGL, CDKN2A, NEK4P1, IGLV3-9, IGHJ4, IGHG3, EEF1AKMT3, IGLV6-57, AC233755.2, CA8, IGLV2-14, IGHV3-49, IGKV2-28, IGHV2-5,
IGHV1-69, IGLC2, IGHV3-53, IGHV3-11, IGKV1-27, IGKV3-20, IGHV1-24, IGKV1-9, IGKV2D-28, IGHV3-23, IGHV1-18, IGKV4-1, KIF18BP1, JUN, CTDSP2, IGKJ1, IGHV3-7, IGHV1-2, IGHV1OR15-2, IGKV1D-39, IGHV1-58, IGKJ2, HSPB1, AC141272.1, IGHG4,
IGKV3D-15, AC009965.1, IGLJ2, ROPN1, IGHV3-20, IGKV3-11, ATP23, HMG20B, RP11-1081L13.5, IGKV1-39, SORBS2, OR10K2, CH17-212P11.4, ECSCR, IGLV1-40, COL24A1, AC009541.1, TSC22D3, IGHJ3, OVOS2P, TRMT44, YBX3, CPEB2, TRIM60P3Y, MTCO3P20,
IGHJ5, TRIB1, OR10AF1P, DUS1L, IGKV1-5, BHLHE41, TNFRSF6B, RP11-704M14.2, HEY1, ZYG11AP1, RP11-313I2.10, NKX2-5, GEM, CTD-2309H9.4, SOX10, TUBB4A, OR2H1, BATF, IGKV3-31, GIMAP7, RASIP1, RFC3P1, GCNT1P5, IRF4, TRIM47,
IGHV4-59, PNMA6A, FOXD3, OR4K14, IER3, SGSM3, PDXP, LMNA, CCL20, TMEM259, BCRP9, AK2, IGHV3-19, RHOXF1P3, XXYAC-YM21GA2.1, DAZ3, CA2, HES4, KRTAP13-2, RP11-20D14.4, AMOT, RPS2, DIPK1B, FLT4, OR52S1P,
HNRNPDP2, TMUB1, PRDM13, EGFL7, IGLVI-63, LY6H, TRDV2, CENPT, CLMN, E2F6P4, CEBPB, PARP10, WDR1, CDX2, JAG2, IGHV3-43, MAF1, IGKV1-6, CES5A, DEFB129, HOXD13, SNX10, CD207, PDX1, TLE1
